Set: LINC01213
Species: Homo sapiens
Database: Enrichr library lncHUB lncRNA Co-Expression
Set type: genes whose expression correlates most with the named gene across public RNA-seq samples
Resource: https://amp.pharm.mssm.edu/lnchub/

Genes (100):
- ABCC4 (ATP binding cassette subfamily C member 4 (PEL blood group))
- ACP3 (acid phosphatase 3)
- ADIRF (adipogenesis regulatory factor)
- ADRB1 (adrenoceptor beta 1)
- ALDH1A3 (aldehyde dehydrogenase 1 family member A3)
- ARHGAP6 (Rho GTPase activating protein 6)
- ATP2C1 (ATPase secretory pathway Ca2+ transporting 1)
- ATP6V1G1 (ATPase H+ transporting V1 subunit G1)
- BCAT2 (branched chain amino acid transaminase 2)
- C19orf48P (chromosome 19 open reading frame 48, pseudogene)
- CAB39L (calcium binding protein 39 like)
- CAMKK2 (calcium/calmodulin dependent protein kinase kinase 2)
- CANT1 (calcium activated nucleotidase 1)
- CHRM1 (cholinergic receptor muscarinic 1)
- CHRNA2 (cholinergic receptor nicotinic alpha 2 subunit)
- CPNE4 (copine 4)
- CREB3L4 (cAMP responsive element binding protein 3 like 4)
- CWH43 (cell wall biogenesis 43 C-terminal homolog)
- DHRS7 (dehydrogenase/reductase 7)
- ENTPD5 (ectonucleoside triphosphate diphosphohydrolase 5)
- EPN3 (epsin 3)
- ERGIC1 (endoplasmic reticulum-golgi intermediate compartment 1)
- FAAH (fatty acid amide hydrolase)
- FAM174B (family with sequence similarity 174 member B)
- FAM3B (FAM3 metabolism regulating signaling molecule B)
- FOLH1 (folate hydrolase 1)
- FOXA1 (forkhead box A1)
- GOLM1 (golgi membrane protein 1)
- GRHL2 (grainyhead like transcription factor 2)
- H2AJ (H2A.J histone)
- H2BC21 (H2B clustered histone 21)
- HEBP2 (heme binding protein 2)
- HOXB13 (homeobox B13)
- IDH1 (isocitrate dehydrogenase (NADP(+)) 1)
- KLK15 (kallikrein related peptidase 15)
- KLK3 (kallikrein related peptidase 3)
- KLK4 (kallikrein related peptidase 4)
- LRRC26 (leucine rich repeat containing 26)
- MESP1 (mesoderm posterior bHLH transcription factor 1)
- MIOS (meiosis regulator for oocyte development)
- MTREX (Mtr4 exosome RNA helicase)
- NAAA (N-acylethanolamine acid amidase)
- NAALADL2 (N-acetylated alpha-linked acidic dipeptidase like 2)
- NANS (N-acetylneuraminate synthase)
- NEDD4L (NEDD4 like E3 ubiquitin protein ligase)
- NKX3-1 (NK3 homeobox 1)
- NUDT9 (nudix hydrolase 9)
- NWD1 (NACHT and WD repeat domain containing 1)
- OAZ3 (ornithine decarboxylase antizyme 3)
- OR51E2 (olfactory receptor family 51 subfamily E member 2)
- PABPC1L2B (poly(A) binding protein cytoplasmic 1 like 2B)
- PCNX4 (pecanex 4)
- PDE9A (phosphodiesterase 9A)
- PDLIM5 (PDZ and LIM domain 5)
- PHLDB3 (pleckstrin homology like domain family B member 3)
- PIGH (phosphatidylinositol glycan anchor biosynthesis class H)
- PLA2G4F (phospholipase A2 group IVF)
- PLPP1 (phospholipid phosphatase 1)
- PLPP6 (phospholipid phosphatase 6)
- PMEPA1 (prostate transmembrane protein, androgen induced 1)
- PNPLA7 (patatin like domain 7, lysophospholipase)
- PPP3CA (protein phosphatase 3 catalytic subunit alpha)
- PRAC1 (PRAC1 small nuclear protein)
- PRAC2 (PRAC2 small nuclear protein)
- RAB3B (RAB3B, member RAS oncogene family)
- RABEP2 (rabaptin, RAB GTPase binding effector protein 2)
- RALBP1 (ralA binding protein 1)
- RDH11 (retinol dehydrogenase 11)
- REXO2 (RNA exonuclease 2)
- RWDD2A (RWD domain containing 2A)
- SETMAR (SET and mariner transposase domain methyltransferase)
- SGSM3 (small G protein signaling modulator 3)
- SIM2 (SIM bHLH transcription factor 2)
- SLC30A4 (solute carrier family 30 member 4)
- SLC45A3 (solute carrier family 45 member 3)
- SMS (spermine synthase)
- SORD (sorbitol dehydrogenase)
- SPDEF (SAM pointed domain containing ETS transcription factor)
- STEAP1 (STEAP family member 1)
- STEAP2 (STEAP2 metalloreductase)
- STYK1 (STY kinase 1)
- SYNE4 (spectrin repeat containing nuclear envelope family member 4)
- TBL1Y (transducin beta like 1 Y-linked)
- TESK2 (testis associated actin remodelling kinase 2)
- TMCO4 (transmembrane and coiled-coil domains 4)
- TMEM141 (transmembrane protein 141)
- TMEM210 (transmembrane protein 210)
- TMPRSS2 (transmembrane serine protease 2)
- TMSB15A (thymosin beta 15A)
- TRIM36 (tripartite motif containing 36)
- TRIM68 (tripartite motif containing 68)
- TRPM4 (transient receptor potential cation channel subfamily M member 4)
- TRPM8 (transient receptor potential cation channel subfamily M member 8)
- TRPV6 (transient receptor potential cation channel subfamily V member 6)
- UPK2 (uroplakin 2)
- YIPF1 (Yip1 domain family member 1)
- ZNF350 (zinc finger protein 350)
- ZNF613 (zinc finger protein 613)
- ZNF761 (zinc finger protein 761)
- ZNF813 (zinc finger protein 813)
